MP_SMALL_EMBRYONIC_EPIBLAST
Mus musculus, MSigDB 2026.2.Mm, Mammalian Phenotype Ontology

reduced size of the transient structure derived from the inner cell mass which lies above the hypoblast; the epiblast tissue gives rise to the three primary germ layers (ectoderm, definitive endoderm, and mesoderm) and to the extraembryonic mesoderm of the visceral yolk sac, the allantois, and the amnion

Exact source: MP:0011189

Members (13):
Foxd3, Taf13, Tfap2c, Taf10, Mesd, Chd1, Zwint, Trim59, Atad3a, Exosc2, Gata6, Borcs6, Sall4
